Organism: Homo sapiens
Source: Harmonizome dataset Sanger Dependency Map Cancer Cell Line Proteomics
Set type: cell line
Association: gene-cell line associations by differential expression of genes across cell lines
Measurement: protein expression by mass spectrometry

Higher abundance (97):
POLR2K ETFDH METTL2B CASP3 TNFAIP8 UTRN MAK16 HSPA1L PI4KA RANGRF ARHGEF12 POLR2L SSU72 COMMD5 ARPIN ALDH1A2 UBR2 RANGAP1 SPTY2D1 PSMB10 SEZ6L2 ZNF706 VARS1 PPID FECH
MTPN NEK9 DUS1L S100A4 DNAH5 EXOSC8 ECHDC1 MYO1B AHSA1 GLCCI1 MMRN1 FRG1 ARHGAP30 TSC22D4 NIBAN2 PSME2 CORO7 MED25 SUB1 SBNO1 BLOC1S1 DNM1P26 MTMR14 NHERF1 TTLL12
GALNS SCP2 GPC4 DCTD IMPDH1 PCBP3 MCL1 TRAPPC6B NAA20 RNASET2 HSPA4L POLR1D LTA4H CASP7 RPS26 ZFAND6 ZC3H4 PRDX5 SLC39A11 SH3BP1 ARID3A ARHGAP29 DNAJA1 ME2 GALK1
AGK PFAS HOPX SETD7 APLP2 PDCD2L PDRG1 ASPA DPYSL4 DEF6 POLR2C RPA3 CDKN2AIP LSM12 GNB1L NEDD1 SF3B5 TSFM APC2 LINC01254 PIK3R4 WWP2

Lower abundance (99):
- STIM2 (stromal interaction molecule 2)
- GHRH (growth hormone releasing hormone)
- PCYT2 (phosphate cytidylyltransferase 2, ethanolamine)
- TOP2B (DNA topoisomerase II beta)
- TANK (TRAF family member associated NFKB activator)
- PLGRKT (plasminogen receptor with a C-terminal lysine)
- CTNND1 (catenin delta 1)
- DCAF16 (DDB1 and CUL4 associated factor 16)
- TMEM245 (transmembrane protein 245)
- FBRS (fibrosin)
- DAG1 (dystroglycan 1)
- ASS1 (argininosuccinate synthase 1)
- BCKDK (branched chain keto acid dehydrogenase kinase)
- GMNN (geminin DNA replication inhibitor)
- SOD2 (superoxide dismutase 2)
- CANT1 (calcium activated nucleotidase 1)
- CELF1 (CUGBP Elav-like family member 1)
- CUL4B (cullin 4B)
- RAB10 (RAB10, member RAS oncogene family)
- PIP4K2C (phosphatidylinositol-5-phosphate 4-kinase type 2 gamma)
- ERGIC1 (endoplasmic reticulum-golgi intermediate compartment 1)
- CYB5A (cytochrome b5 type A)
- SEC62 (SEC62 preprotein translocation factor)
- DHRS13 (dehydrogenase/reductase 13)
- LRP8 (LDL receptor related protein 8)
- USP33 (ubiquitin specific peptidase 33)
- MZT1 (mitotic spindle organizing protein 1)
- GTF3C3 (general transcription factor IIIC subunit 3)
- SRBD1 (S1 RNA binding domain 1)
- GORASP2 (golgi reassembly stacking protein 2)
- TMEM87A (transmembrane protein 87A)
- IRF2BP2 (interferon regulatory factor 2 binding protein 2)
- TRIM27 (tripartite motif containing 27)
- RTN4 (reticulon 4)
- STAG1 (STAG1 cohesin complex component)
- GEMIN5 (gem nuclear organelle associated protein 5)
- RIMS3 (regulating synaptic membrane exocytosis 3)
- ATP2B2 (ATPase plasma membrane Ca2+ transporting 2)
- TMEM165 (transmembrane protein 165)
- PHF2 (PHD finger protein 2)
- ARHGAP23 (Rho GTPase activating protein 23)
- GPT2 (glutamic--pyruvic transaminase 2)
- DIAPH2 (diaphanous related formin 2)
- PARP2 (poly(ADP-ribose) polymerase 2)
- ACTN1 (actinin alpha 1)
- ABHD16A (abhydrolase domain containing 16A, phospholipase)
- IAH1 (isoamyl acetate hydrolyzing esterase 1 (putative))
- HOGA1 (4-hydroxy-2-oxoglutarate aldolase 1)
- CDH17 (cadherin 17)
- RBM12B (RNA binding motif protein 12B)
- PECR (peroxisomal trans-2-enoyl-CoA reductase)
- CCDC6 (coiled-coil domain containing 6)
- HSPA2 (heat shock protein family A (Hsp70) member 2)
- PRCP (prolylcarboxypeptidase)
- WDR27 (WD repeat domain 27)
- CENPB (centromere protein B)
- NPEPL1 (aminopeptidase like 1)
- TMEM43 (transmembrane protein 43)
- PKN2 (protein kinase N2)
- CCNK (cyclin K)
- KANK1 (KN motif and ankyrin repeat domains 1)
- DEDD2 (death effector domain containing 2)
- PREPL (prolyl endopeptidase like)
- PRP4K (pre-mRNA processing factor kinase PRP4K)
- CDCA7 (cell division cycle associated 7)
- IL27RA (interleukin 27 receptor subunit alpha)
- NXF1 (nuclear RNA export factor 1)
- ING5 (inhibitor of growth family member 5)
- CTNNB1 (catenin beta 1)
- ISG20L2 (interferon stimulated exonuclease gene 20 like 2)
- UBP1 (upstream binding protein 1)
- ZFPL1 (zinc finger protein like 1)
- ELOA (elongin A)
- NUCB2 (nucleobindin 2)
- TOR3A (torsin family 3 member A)
- CASK (calcium/calmodulin dependent serine protein kinase)
- CAPN5 (calpain 5)
- ARL8B (ARF like GTPase 8B)
- NPTN (neuroplastin)
- FUBP3 (far upstream element binding protein 3)
- CPSF1 (cleavage and polyadenylation specific factor 1)
- CGNL1 (cingulin like 1)
- TAMM41 (TAM41 mitochondrial translocator assembly and maintenance homolog)
- MARCKSL1 (MARCKS like 1)
- RPN1 (ribophorin I)
- PDIA3 (protein disulfide isomerase family A member 3)
- MTERF4 (mitochondrial transcription termination factor 4)
- HSPB1 (heat shock protein family B (small) member 1)
- ZNF592 (zinc finger protein 592)
- USE1 (unconventional SNARE in the ER 1)
- PVR (PVR cell adhesion molecule)
- PABPC3 (poly(A) binding protein cytoplasmic 3)
- AP2A2 (adaptor related protein complex 2 subunit alpha 2)
- CHST14 (carbohydrate sulfotransferase 14)
- PARG (poly(ADP-ribose) glycohydrolase)
- IDH2 (isocitrate dehydrogenase (NADP(+)) 2)
- DYNC2H1 (dynein cytoplasmic 2 heavy chain 1)
- ATL2 (atlastin GTPase 2)
- CTNNA1 (catenin alpha 1)

Set: JSC-1
cell line derived from B-Cell Non-Hodgkin's Lymphoma Metastasis (Cell Model Passports, SIDM00688)
Link: https://cellmodelpassports.sanger.ac.uk/passports/SIDM00688
